GO term: RNA (guanine-N7)-methylation
Species: Candidozyma auris
Database: Gene Ontology annotations
Description: The addition of a methyl group to the N7 atom in the base portion of a guanine nucleotide residue in an RNA molecule.
Identifier: GO:0036265
Parent terms: is a RNA methylation
Aspect: biological process
Evidence codes: IEA electronic annotation

Genes annotated directly (1):
- B9J08_002145: acts upstream of or within, IEA
